GOBP_LIPID_CATABOLIC_PROCESS
Homo sapiens, MSigDB 2026.2.Hs, GO biological process

lipid catabolic process

Exact source: GO:0016042

Members (318):
AADAC, ABCB11, ABCD1, ABCD2, ABCD3, ABCD4, ABHD1, ABHD12, ABHD12B, ABHD15, ABHD16A, ABHD16B, ABHD2, ABHD3, ABHD5, ABHD6, ACAA1, ACAA2, ACACB, ACAD10, ACAD11, ACADL, ACADM, ACADS, ACADVL,
ACAT1, ACBD5, ACER1, ACER2, ACER3, ACOT7, ACOT8, ACOX1, ACOX2, ACOX3, ACOXL, ADHFE1, ADIPOQ, ADIPOR1, ADORA1, ADRA2A, ADRB3, ADTRP, AIG1, AKR1B10, AKR1C3, AKR1D1, AKT1, AKT2, ALDH3B1,
ALDH3B2, ALK, AMACR, ANGPTL3, AOAH, APOA2, APOA4, APOA5, APOC1, APOC2, APOC3, ARSA, ASAH1, ASAH2, ASAH2B, AUH, BCO1, BCO2, BDH2, BSCL2, C1QTNF5, CARTPT, CEL, CES1, CIDEA,
CIDEC, CLPS, CLPSL1, CLPSL2, CLSTN3, CPS1, CPT1A, CPT1B, CPT2, CRAT, CROT, CYP19A1, CYP1A1, CYP1A2, CYP1B1, CYP24A1, CYP26A1, CYP26B1, CYP26C1, CYP27A1, CYP27B1, CYP2W1, CYP39A1, CYP3A4, CYP46A1,
CYP4A11, CYP4F12, CYP4F2, CYP4F3, CYP7A1, DAGLA, DAGLB, DECR1, DECR2, DGKD, DPEP1, DPEP2, DPEP3, ECH1, ECHDC1, ECHDC2, ECHS1, ECI1, ECI2, EHHADH, ENDOU, ENPP2, ENPP6, ENPP7, ENSG00000293349,
ETFA, ETFB, ETFBKMT, ETFDH, FAAH, FABP1, FABP12, FABP2, FABP3, FABP4, FABP5, FABP6, FABP7, FABP9, FGF23, FITM2, FUCA1, GALC, GBA1, GBA2, GBA3, GCDH, GDE1, GDPD1, GDPD3,
GLA, GLB1, GM2A, GPCPD1, GPIHBP1, GPLD1, HACL1, HACL2, HADH, HADHA, HADHB, HAO1, HCAR1, HCAR2, HCAR3, HEXA, HEXB, HPGD, HSD11B1, HSD17B10, HSD17B11, HSD17B4, HSD17B6, IL1B, INPP5F,
INS, IRS1, IRS2, IVD, LCT, LDLR, LEP, LIPC, LIPE, LIPG, LIPH, LIPI, LONP2, LPIN1, LPIN2, LPIN3, LPL, LRCOL1, LYPLA2, M6PR, MCAT, MCEE, MFSD2A, MGLL, MGST2,
MIR127, MIR16-1, MIR195, MLYCD, MMUT, MTLN, NAGA, NEU1, NEU2, NEU3, NEU4, NUDT19, NUDT7, NUDT8, OC90, OXCT1, OXCT2, PAFAH1B1, PAFAH1B2, PAFAH1B3, PAK4, PCCA, PCCB, PDE3B, PEX13,
PEX2, PHYH, PLA1A, PLA2G10, PLA2G12A, PLA2G12B, PLA2G15, PLA2G1B, PLA2G2A, PLA2G2C, PLA2G2D, PLA2G2E, PLA2G2F, PLA2G4A, PLA2G4B, PLA2G4C, PLA2G4D, PLA2G4E, PLA2G4F, PLA2G5, PLA2G6, PLA2G7, PLAAT3, PLB1, PLCB1,
PLCB2, PLCB3, PLCB4, PLCG1, PLCG2, PLD1, PLD2, PLIN1, PLIN5, PLPP1, PLPP2, PLPP3, PLPP6, PNLIP, PNLIPRP1, PNLIPRP2, PNLIPRP3, PNPLA1, PNPLA2, PNPLA3, PNPLA4, PNPLA5, PNPLA6, PNPLA7, PNPLA8,
PPARA, PPARD, PPT1, PRDX6, PRKAA1, PRKACA, PRKCD, PSAP, PTGR1, RARRES2, SCARB1, SCARB2, SCARF1, SCP2, SCT, SGPL1, SGPP1, SGPP2, SIRT2, SIRT6, SLC25A17, SLC27A2, SMPD1, SMPD2, SMPD3,
SMPD4, SMPDL3B, SNX17, SORL1, SPHK1, SPP1, SRD5A1, SRD5A2, STS, SULT1E1, SUMF1, SUMF2, SYNJ1, TNF, TWIST1, TYSND1, VPS54, YWHAH
